GO term: positive regulation of canonical NF-kappaB signal transduction
Species: Rattus norvegicus
Database: Gene Ontology annotations
Description: Any process that activates or increases the frequency, rate or extent of a canonical NF-kappaB signaling cascade.
Identifier: GO:0043123
Synonyms: activation of I-kappaB kinase/NF-kappaB cascade; positive regulation of I-kappaB kinase/NF-kappaB cascade; positive regulation of I-kappaB kinase/NF-kappaB signaling; up regulation of I-kappaB kinase/NF-kappaB cascade; up-regulation of I-kappaB kinase/NF-kappaB cascade; upregulation of I-kappaB kinase/NF-kappaB cascade
Parent terms: is a regulation of canonical NF-kappaB signal transduction; is a positive regulation of intracellular signal transduction
Regulates: positively regulates canonical NF-kappaB signal transduction
Aspect: biological process
Evidence codes: IBA biological aspect of ancestor; IDA direct assay; IEA electronic annotation; IGI genetic interaction; IMP mutant phenotype; ISO sequence orthology; ISS sequence or structural similarity; TAS traceable author statement

Genes annotated directly (38):
- Akap13 (A-kinase anchoring protein 13): involved in, IMP PMID:23090968; ISS; IBA; ISO
- Atp2c1 (ATPase secretory pathway Ca2+ transporting 1): involved in, ISS
- Cx3cl1 (C-X3-C motif chemokine ligand 1): involved in, IGI with Rgs3 (occurs in aortic smooth muscle cell; part of G protein-coupled receptor signaling pathway) PMID:12729461; ISO
- Cx3cr1 (C-X3-C motif chemokine receptor 1): involved in, IGI with UniProtKB:P78423 (occurs in hippocampal neuron; part of chemokine-mediated signaling pathway) PMID:10869418
- Eda (ectodysplasin-A): acts upstream of or within, ISO | involved in, IBA; IEA; ISO
- Edar (ectodysplasin-A receptor): involved in, IEA
- Faim (Fas apoptotic inhibitory molecule): involved in, IMP PMID:15520226
- Ikbkg (inhibitor of nuclear factor kappa B kinase regulatory subunit gamma): acts upstream of or within, ISO | involved in, ISS; IBA; ISO
- Il1a (interleukin 1 alpha): involved in, IDA PMID:15671867; IBA
- Il1b (interleukin 1 beta): acts upstream of, ISO | involved in, IDA PMID:15671867; IBA; IEA; ISO
- Irak1 (interleukin-1 receptor-associated kinase 1): acts upstream of or within, ISO | involved in, IBA; IEA
- Irak2 (interleukin-1 receptor-associated kinase 2): acts upstream of or within, ISO | involved in, IBA; ISO
- Irak3 (interleukin-1 receptor-associated kinase 3): acts upstream of or within, ISO | involved in, IBA
- Irak4 (interleukin-1 receptor-associated kinase 4): acts upstream of or within, ISO | involved in, IBA
- Irf3 (interferon regulatory factor 3): involved in, IMP PMID:20670634
- Litaf (lipopolysaccharide-induced TNF factor): involved in, ISS
- Lurap1 (leucine rich adaptor protein 1): involved in, IEA; IBA; ISO
- Lurap1l (leucine rich adaptor protein 1-like): involved in, IEA
- Malt1 (MALT1 paracaspase): acts upstream of or within, ISO | involved in, IBA; IEA; ISO
- Map3k7 (mitogen activated protein kinase kinase kinase 7): involved in, IMP PMID:17947700; IBA; IEA; ISO
- Myd88 (MYD88, innate immune signal transduction adaptor): acts upstream of or within, ISO | involved in, TAS PMID:14962484; IEA; ISO
- Nampt (nicotinamide phosphoribosyltransferase): acts upstream of, ISO
- Nod1 (nucleotide-binding oligomerization domain containing 1): acts upstream of or within, ISO | involved in, IBA; IEA; ISO
- Plcg2 (phospholipase C, gamma 2): involved in, IMP (has input Nfkb2; occurs in hepatocyte; part of positive regulation of cell cycle G1/S phase transition) PMID:31549850
- Rbck1 (RANBP2-type and C3HC4-type zinc finger containing 1): involved in, ISS; IBA; ISO
- Ripk2 (receptor-interacting serine-threonine kinase 2): acts upstream of or within, ISO | involved in, IBA; IEA; ISO
- Sharpin (SHANK-associated RH domain interactor): involved in, ISS; IBA; ISO
- Stat3 (signal transducer and activator of transcription 3): involved in, IGI with Tnf (has input Rela; positively regulates interleukin-6 production; occurs in brain pericyte) PMID:29702085
- Tab2 (TGF-beta activated kinase 1/MAP3K7 binding protein 2): involved in, ISS; IBA; IEA; ISO
- Tgm2 (transglutaminase 2): involved in, IMP PMID:15471861
- Tifa (TRAF-interacting protein with forkhead-associated domain): involved in, IEA; ISS; IBA; ISO
- Tifab (TIFA inhibitor): involved in, IEA
- Tlr4 (toll-like receptor 4): acts upstream of, ISO | acts upstream of or within, ISO | involved in, ISO
- Tnf (tumor necrosis factor): involved in, IGI with Nfkbia PMID:12631113; IDA (occurs in aortic smooth muscle cell; causally upstream of positive regulation of fractalkine production; occurs in aortic smooth muscle cell; part of autocrine signaling; occurs in aortic smooth muscle cell) PMID:12729461; IDA (occurs in brain pericyte; has input Rela; positively regulates interleukin-6 production; occurs in astrocyte; has input Rela) PMID:29702085; IBA; 2 more
- Traf2 (Tnf receptor-associated factor 2): acts upstream of or within, ISO | involved in, IBA; IEA; ISO
- Traf6 (TNF receptor associated factor 6): acts upstream of or within, ISO | involved in, ISS (occurs in fibroblast); ISS; ISO
- Ubd (ubiquitin like modifier D): involved in, ISS; IBA; ISO
- Unc5cl (unc-5 family C-terminal like): acts upstream of or within, ISO | involved in, IBA

Genes annotated directly: acts upstream of or within, ISO | involved in, ISO (4):
Cd36 Cd36l1 LOC134486712 Tlr6

Genes annotated directly: involved in, ISO (48):
Alpk1, Brd4, Camk2a, Casp1, Cav1, Ccl19, Ccl21, Cd74, Clec4a, Clec4d, Clec7a, Erc1, Fbxw11, Flot2, Hspa1a, Hspa1b, Ikbke, Il1r1, Il1rap, Ilk, Ins2, Insr, Lamtor5, Lims1, Ltf,
Map3k3, Mavs, Mid2, Nr2c2, Prdx3, Prl, Rbx1, Rela, Ror1, S100a13, Slco3a1, Tirap, Tlr2, Tlr8, Tnfrsf1a, Tnfsf10, Trim5, Trim52, Trim8, Ube2n, Ube2v1, Ube2v1l1, Zc3hav1

Genes annotated directly: involved in, IBA (7):
Cd40lg, Ticam2, Lta, Trim30c, Tnfsf15, Tnfsf14, Card10

Genes annotated directly: involved in, IEA; ISO (43):
Sting1, Parp1, Tfrc, Rel, Lrrc19, Tlr9, Ajuba, Nfat5, Cd40, Ddrgk1, Trim25, Fadd, Irak1bp1, Card11, Casp8, Cflar, Ltbr, Rnf31, Traf5, Chuk, Peli2, Traf3ip2, Cul1, Eda2r, Tnfrsf11a,
Flot1, Tlr7, Birc2, Mtdh, Traf1, Dhx15, Tgfb1, Ccdc22, Ticam1, Tnip2, Inava, Map3k13, Lpar1, Trim32, Pycard, Tbk1, Ankrd17, Pink1

Genes annotated directly: acts upstream of or within, ISO (12):
Peli1 Carm1 Ube2i Adipoq Prkce Tgfbr3 Trappc9 Cat Card19 Agt Ankrd42 Mas1

Genes annotated directly: acts upstream of or within, ISO | involved in, IEA (5):
Abl1, Abl2, Lrrfip1, Lrrfip2, Tnfrsf19

Genes annotated directly: acts upstream of or within, ISO | involved in, IEA; ISO (4):
Nod2, Ripk1, Tlr3, Tradd

Genes annotated directly: involved in, ISS; IEA; ISO (7):
F2rl1 Prkn Ddx1 Prkd1 Ddx21 Dhx36 Bcl10

Genes annotated directly: involved in, ISS; ISO (15):
Cth, Dab2ip, Eif2ak2, F2r, Gapdh, Htr2b, Huwe1, Jmjd8, Nup62, Pbld1, Prkcb, Psma6, Rhoa, Terf2ip, Xiap

Genes annotated directly: involved in, IBA; ISO (5):
- Ikbkb (inhibitor of nuclear factor kappa B kinase subunit beta)
- Tab3 (TGF-beta activated kinase 1 (MAP3K7) binding protein 3)
- Tnfsf11 (TNF superfamily member 11)
- Trim13 (tripartite motif-containing 13)
- Trim62 (tripartite motif-containing 62)

Genes annotated directly: involved in, IBA; IEA; ISO (5):
Pim2 S100b Card9 S100a4 Faslg

Shown not to apply (1):
- Irak2 : acts upstream of or within, ISO
